Organism: Homo sapiens
Source: Harmonizome dataset GO Molecular Function Annotations
Set type: molecular function
Association: gene-molecular function associations from curated gene annotations
Measurement: association by literature curation

Genes (13):
ADAMTS8, ANKH, SLC17A1, SLC17A2, SLC17A3, SLC17A4, SLC17A7, SLC20A1, SLC20A2, SLC25A3, SLC34A1, SLC34A2, SLC34A3

Gene set: phosphate ion transmembrane transporter activity
Catalysis of the transfer of phosphate (PO4 3-) ions from one side of a membrane to the other. (Gene Ontology, GO_0015114)
Link: http://amigo.geneontology.org/amigo/term/GO:0015114
